Organism: Mus musculus
Source: Rat Genome Database disease ontology annotations
Evidence codes: IAGP association of genotype and phenotype; IEP expression pattern; IMP mutant phenotype; ISO sequence orthology

Genes annotated directly (42):
- Gzmb (granzyme B): ISO from CTD PMID:19706026
- Keap1 (kelch-like ECH-associated protein 1): ISO from CTD PMID:20404090
- Tnf (tumor necrosis factor): ISO from CTD PMID:25200604
- Ifng (interferon gamma): IAGP from MouseDO; ISO from CTD PMID:3091246
- Gnmt (glycine N-methyltransferase): ISO from CTD PMID:21137059
- Aire (autoimmune regulator): ISO from ClinVar PMID:25741868
- Ogg1 (8-oxoguanine DNA-glycosylase 1): ISO PMID:14633694
- Pdcd1 (programmed cell death 1): ISO PMID:19739236
- F2r (coagulation factor II thrombin receptor): ISO from CTD PMID:21907177
- Hnf1b (HNF1 homeobox B): ISO from ClinVar PMID:11845238
- Cat (catalase): ISO from CTD PMID:1937386
- Fcgr2b (Fc receptor, IgG, low affinity IIb): severity, IMP PMID:17322382
- Nr5a2 (nuclear receptor subfamily 5, group A, member 2): treatment, IMP PMID:28406481
- Alb (albumin): ISO from CTD PMID:21851314
- Abo (ABO, alpha 1-3-N-acetylgalactosaminyltransferase and alpha 1-3-galactosyltransferase): susceptibility, ISO PMID:32379894
- Trf (transferrin): ISO from CTD PMID:21907177
- Ctla4 (cytotoxic T-lymphocyte-associated protein 4): ISO from ClinVar PMID:25741868
- Mapk9 (mitogen-activated protein kinase 9): IMP PMID:25173965
- Masp2 (MBL associated serine protease 2): ISO from ClinVar
- Cd1d1 (CD1d1 antigen): ameliorates, IMP PMID:24058536
- Sparc (secreted acidic cysteine rich glycoprotein): ISO from CTD PMID:23408952
- Ttc21b (tetratricopeptide repeat domain 21B): ISO from ClinVar
- Afp (alpha fetoprotein): ISO PMID:2459091
- Golm1 (golgi membrane protein 1): ISO PMID:21140449
- Atp7b (ATPase, copper transporting, beta polypeptide): ISO from CTD PMID:14574444
- Cel (carboxyl ester lipase): ISO from ClinVar PMID:25741868
- Ins2 (insulin II): ISO from CTD PMID:12243603
- Hmox1 (heme oxygenase 1): ISO from CTD PMID:14512878
- Fasl (Fas ligand): ISO from CTD PMID:19706026 | severity, IMP PMID:28406481
- Pdcd10 (programmed cell death 10): ISO PMID:32186778
- Parp1 (poly (ADP-ribose) polymerase family, member 1): ISO from CTD PMID:20561897
- Sell (selectin, lymphocyte): ameliorates, ISO PMID:7534512
- Enpp2 (ectonucleotide pyrophosphatase/phosphodiesterase 2): ISO from CTD PMID:17850827
- Grhpr (glyoxylate reductase/hydroxypyruvate reductase): ISO from ClinVar PMID:11030416
- Ccne1 (cyclin E1): IMP PMID:29551768
- Lipc (lipase C, hepatic type): ISO PMID:7078435
- Ikbkg (inhibitor of kappaB kinase gamma): IMP PMID:25173965; IMP PMID:29551768
- F5 (coagulation factor V): severity, IEP PMID:15340576 | treatment, ISO PMID:1903342
- Spp1 (secreted phosphoprotein 1): ISO PMID:15712659
- Nos2 (nitric oxide synthase 2, inducible): ISO PMID:21913985
- Gata3 (GATA binding protein 3): ISO from ClinVar
- Mapk8 (mitogen-activated protein kinase 8): IMP PMID:25173965

Further genes annotated to more specific terms (276):
Abca1, Abcb11, Abcb1a, Abcc2, Ace, Acta2, Adar, Adipoq, Agt, Ahr, Aicda, Akt1, Aldob, Ang, Apoa1, Apoe, App, Arid1a, Atg3, Atg7, Atox1, Atp7a, Aurka, Becn1, Birc3,
C1qc, C1s1, C2, Ca1, Ca2, Ca9, Casp3, Ccl2, Ccl3, Ccl4, Ccl5, Ccn2, Ccnd1, Ccnd2, Ccr1, Ccr3, Ccr5, Ccs, Cd163, Cd209b, Cd226, Cd274, Cd40, Cd68, Cd81,
Cemip2, Cldn1, Col1a1, Commd1, Cox17, Cp, Cps1, Cpt1a, Crp, Ctnnb1, Cxcl1, Cxcl10, Cxcl15, Cxcl2, Cxcl3, Cyp27b1, Cyp2a5, Cyp2d22, Cyp2d9, Cyp2e1, Cyp4a14, Cyp7a1, Ddr1, Dmd, Dnase1,
Dock8, Eftud2, Eif2ak2, Eif2ak3, F2, Fah, Fas, Fbxo11, Fgf15, Foxp3, Ggt1, Gpc3, Gpt, Gpt2, Gpx1, Grap2, Gstm1, Gstt1, H19, H2-Aa, H2-Ab1, H2-Eb1, H2-M3, H2-Pa, Hfe,
Hgf, Hmgcr, Hp, Hras, Icam1, Ido1, Ifna, Ifna1, Ifna2, Ifnar1, Ifnar2, Ifnb1, Ifngr1, Ifnl2, Ifnl3, Igf2, Il10, Il10rb, Il12a, Il12b, Il13, Il17d, Il18, Il18bp, Il1b,
Il1rl1, Il2, Il21, Il22b, Il27, Il2rb, Il33, Il4, Il5, Il6, Il9, Irf1, Irf5, Irf9, Isg15, Itgb6, Itih4, Itpa, Jak1, Kat2a, Kir3dl1, Kit, Klrc1, Klrk1, Krt18,
Krt19, Krt7, Krt8, Lcn2, Ldlr, Lep, Lepr, Lgals3, Lox, Loxl2, Lpar1, Lpl, Lrp1, Map4k4, Mbl2, Met, Mir100, Mir107, Mir122, Mir125b-2, Mir146, Mir148a, Mir155, Mir181c, Mir190a,
Mir192, Mir193b, Mir194-2, Mir204, Mir21a, Mir22, Mir223, Mir28a, Mir365-1, Mir365-2, Mir378a, Mir455, Mir99a, Mirlet7c-1, Mki67, Mpl, Mthfr, Mtor, Mx1, Myc, Myd88, Ncr1, Ncr3-ps, Nfkb1, Nfkbia,
Nlrp3, Nqo1, Nr0b2, Nr1h4, Nthl1, Oprm1, Otc, Pdcd1lg2, Pdia3, Phka2, Pik3cd, Plat, Plau, Plaur, Ppara, Ppia, Ppp1r15a, Prdm1, Prdx5, Prex2, Prf1, Prkcsh, Pten, Ptprc, Ptx3,
Rigi, Rint1, Rnasel, Samhd1, Scarb1, Shc1, Slc10a1, Slc11a1, Slc6a4, Slco1b2, Smad2, Smad4, Sod1, Sqstm1, Srebf1, Stat1, Stat2, Stat3, Stat4, Sting1, Sts, Sult1e1, Tap1, Tert, Tff3,
Tgfb1, Tlr2, Tlr3, Tlr4, Tlr7, Tlr8, Tlr9, Tnfaip3, Tnfrsf13b, Tnfrsf1a, Tnfsf13b, Trem1, Trpv1, Tsc2, Ubd, Ube2l3, Ugt1a1, Ugt1a6b, Usp18, Vdr, Vegfa, Vip, Vwf, Xrcc1, Zc3h12a,
Zfhx3

Disease: hepatitis
A liver disease that is characterized as an inflammation of the liver.
Identifier: DOID:2237
Parent terms: is a liver disease
Child terms with annotated genes: alcoholic hepatitis (42); viral hepatitis (206); Animal Hepatitis (18); Acute Hepatitis (16); Chronic Hepatitis (170)
